Organism: Homo sapiens
Source: Enrichr library BioPlanet 2019
Set type: genes taking part in a curated pathway
Resource: https://tripod.nih.gov/bioplanet/

Genes (15):
F9, A2M, PRCP, F2, KNG1, VWF, F10, C1QBP, SERPING1, F8, GP9, KLKB1, F12, F11, GP5

Gene list: Coagulation intrinsic pathway
